Aromatoleum evansii: curated Gene Ontology annotations
Source: UniProt-GOA
Evidence codes: IDA direct assay

L-phenylalanine catabolic process (biological process, GO:0006559)
- padH (NADH-dependent phenylglyoxylate dehydrogenase subunit epsilon): involved in, IDA PMID:9490067
- padI (NADH-dependent phenylglyoxylate dehydrogenase subunit beta): involved in, IDA PMID:9490067
- padF (NADH-dependent phenylglyoxylate dehydrogenase subunit delta): involved in, IDA PMID:9490067
- padE (NADH-dependent phenylglyoxylate dehydrogenase subunit gamma): involved in, IDA PMID:9490067
- padG (NADH-dependent phenylglyoxylate dehydrogenase subunit alpha): involved in, IDA PMID:9490067

phenylacetate catabolic process (biological process, GO:0010124)
- paaK (Phenylacetate-coenzyme A ligase): involved in, IDA PMID:10629172

ATP binding (molecular function, GO:0005524)
- paaK: enables, IDA PMID:10629172

NAD binding (molecular function, GO:0051287)
- padH: enables, IDA PMID:9490067
- padI: enables, IDA PMID:9490067
- padF: enables, IDA PMID:9490067
- padE: enables, IDA PMID:9490067
- padG: enables, IDA PMID:9490067

phenylacetate-CoA ligase activity (molecular function, GO:0047475)
- paaK: enables, IDA PMID:12189419

phenylglyoxylate dehydrogenase (acylating, NAD+) activity (molecular function, GO:0047110)
- padH: enables, IDA PMID:9490067
- padI: enables, IDA PMID:9490067
- padF: enables, IDA PMID:9490067
- padE: enables, IDA PMID:9490067
- padG: enables, IDA PMID:9490067
